Organism: Homo sapiens
Source: Harmonizome dataset GO Biological Process Annotations 2015
Set type: biological process

Genes (24):
ABHD12, ABHD5, ABHD6, APOA2, APOA5, APOB, APOC3, APOE, CPS1, DAGLA, FABP4, LIPC, LIPE, LPL, MGLL, PLIN1, PNPLA2, PNPLA3, PPP1CA, PPP1CB, PPP1CC, PRKACA, PRKACB, PRKACG

Set: neutral lipid catabolic process
The chemical reactions and pathways resulting in the breakdown of neutral lipids, lipids only soluble in solvents of very low polarity. (Gene Ontology, GO_0046461)
Link: http://amigo.geneontology.org/amigo/term/GO:0046461
